Organism: Macaca mulatta
Source: Gene Ontology annotations
Aspect: biological process
Evidence codes: IBA biological aspect of ancestor; IEA electronic annotation; ISS sequence or structural similarity

Genes annotated directly (3):
- IL18BP (interleukin 18 binding protein): involved in, IBA; IEA
- IL18 (interleukin 18): involved in, IEA
- drb1: involved in, ISS

Further genes annotated to more specific terms (8):
IL10, MTOR, NXPE3, SEMA4A, SPN, STAT4, TBX21, TMEM98

GO term: T-helper 1 type immune response
An immune response which is associated with resistance to intracellular bacteria, fungi, and protozoa, and pathological conditions such as arthritis, and which is typically orchestrated by the production of particular cytokines by T-helper 1 cells, most notably interferon-gamma, IL-2, and lymphotoxin.
Identifier: GO:0042088
Synonyms: Th1 immune response
Parent terms: is a adaptive immune response based on somatic recombination of immune receptors built from immunoglobulin superfamily domains
Child terms with annotated genes: T-helper 1 cell differentiation (8)
